# Decreased Concentration

Organism: Homo sapiens
Source: DisGeNET, all sources
Class: Sign or Symptom

Score below 0.1, mostly text-mined (27):
ADIPOQ, CSF3, CSF3R, HMOX1, TTR, SERPINA3, ACTB, ALB, APP, CEACAM1, CAT, CST3, DCC, FASN, IFNG, IL10, MPO, POMC, REN, SAT1, SLC6A3, TMSB4X, VIP, AIP, ABCG1,
DISC1, IL4I1

UMLS: C3899403
